GO term: protein O-acetylglucosaminyltransferase activity
Species: Canis lupus familiaris
Database: Gene Ontology annotations
Description: Catalysis of the reaction: UDP-N-acetyl-D-glucosamine + [protein]-L-serine = UDP + [protein]-3-O-(N-acetyl-D-glucosaminyl)-L-serine, or UDP-N-acetyl-D-glucosamine + [protein]-L-threonine = UDP + [protein]-3-O-(N-acetyl-D-glucosaminyl)-L-threonine.
Identifier: GO:0097363
Synonyms: O-GlcNAc transferase; O-linked N-acetylglucosaminyltransferase; OGTase; protein O-GlcNAc transferase activity; UDP-N-acetyl-D-glucosamine:protein-O-beta-N-acetyl-D-glucosaminyl transferase
Parent terms: is a acetylglucosaminyltransferase activity; is a catalytic activity, acting on a protein
Aspect: molecular function
Evidence codes: IBA biological aspect of ancestor; IEA electronic annotation; ISS sequence or structural similarity

Genes annotated directly (3):
- EOGT (EGF domain specific O-linked N-acetylglucosamine transferase): enables, IEA; ISS; IBA
- OGT (O-linked N-acetylglucosamine (GlcNAc) transferase): enables, IEA; IBA
- POMGNT2 (protein O-linked mannose N-acetylglucosaminyltransferase 2 (beta 1,4-)): enables, IEA
